lymphangiogenic sprout
Danio rerio, ZFIN single-gene phenotypes, by affected structure or process

Portion of vessel wall that extends to form a new lymph vessel.

Identifier: ZFA:0005603
Parent terms: is a vascular sprouts
Aspect: zebrafish anatomy

Genes whose perturbation gives this phenotype (6):
- mir126a (microRNA 126a): (absent) y1Tg + MO1-mir126a ZDB-PUB-161030-17
- dll4 (delta like canonical Notch ligand 4): (decreased amount) y1Tg + MO3-dll4 + MO4-dll4 ZDB-PUB-101213-1
- cpt1aa (carnitine palmitoyltransferase 1Aa (liver)): (lymphangiogenesis process quality) y1Tg + MO1-cpt1aa ZDB-PUB-180509-9
- vegfc (vascular endothelial growth factor c): (decreased amount) vegfc<um18/+>; y1Tg ZDB-PUB-160914-3; (decreased amount) y1Tg + MO1-vegfc ZDB-PUB-170809-6; (decreased amount) vegfc<um18/um18>; y1Tg ZDB-PUB-160914-3
- flt4 (fms related receptor tyrosine kinase 4): (decreased amount) flt4<um200/+>; y1Tg ZDB-PUB-160914-3; (decreased amount) flt4<um200/um200>; y1Tg ZDB-PUB-160914-3; (decreased amount) flt4<um159/um159> ZDB-PUB-160914-3; 2 more
- mcamb (melanoma cell adhesion molecule b): (decreased amount) y1Tg + MO3-mcamb ZDB-PUB-170809-6
